developmental and epileptic encephalopathy 100
Homo sapiens, Alliance of Genome Resources disease annotations

A developmental and epileptic encephalopathy characterized by onset of variable types of seizures in the first months or years of life preceded by global developmental delay that has material basis in heterozygous mutation in the FBXO28 gene on chromosome 1q42.

Identifier: DOID:0070386
Synonyms: DEE100; early infantile epileptic encephalopathy 100; FBXO28-RELATED CONDITION
Parent terms: is a autosomal dominant disease; is a developmental and epileptic encephalopathy
Evidence codes: IAGP association of genotype and phenotype

Associated genes (1):
- FBXO28 (F-box protein 28): implicated, IAGP
